Organism: Homo sapiens
Source: Harmonizome dataset HMDB Metabolites of Enzymes
Set type: metabolite
Association: protein-metabolite associations by manual literature curation
Measurement: association by literature curation

Genes (34):
- APOA1 (apolipoprotein A1)
- APOA4 (apolipoprotein A4)
- APOA5 (apolipoprotein A5)
- APOB (apolipoprotein B)
- APOC3 (apolipoprotein C3)
- APOE (apolipoprotein E)
- CD36 (CD36 molecule (CD36 blood group))
- CEL (carboxyl ester lipase)
- CES1 (carboxylesterase 1)
- CETP (cholesteryl ester transfer protein)
- CPT1A (carnitine palmitoyltransferase 1A)
- CPT1B (carnitine palmitoyltransferase 1B)
- CPT2 (carnitine palmitoyltransferase 2)
- DGAT1 (diacylglycerol O-acyltransferase 1)
- DGAT2 (diacylglycerol O-acyltransferase 2)
- LIPA (lipase A, lysosomal acid type)
- LIPC (lipase C, hepatic type)
- LIPE (lipase E, hormone sensitive type)
- LIPF (lipase F, gastric type)
- LIPG (lipase G, endothelial type)
- LPL (lipoprotein lipase)
- MGLL (monoglyceride lipase)
- MOGAT1 (monoacylglycerol O-acyltransferase 1)
- MOGAT2 (monoacylglycerol O-acyltransferase 2)
- MOGAT3 (monoacylglycerol O-acyltransferase 3)
- MTTP (microsomal triglyceride transfer protein)
- P4HB (prolyl 4-hydroxylase subunit beta)
- PLB1 (phospholipase B1)
- PNLIP (pancreatic lipase)
- PNLIPRP1 (pancreatic lipase related protein 1)
- PNLIPRP2 (pancreatic lipase related protein 2 (gene/pseudogene))
- PNPLA3 (patatin like domain 3, 1-acylglycerol-3-phosphate O-acyltransferase)
- PNPLA4 (patatin like domain 4, phospholipase and triacylglycerol lipase)
- SLC27A1 (solute carrier family 27 member 1)

Set: TG(22:2(13Z,16Z)/20:1(11Z)/22:5(7Z,10Z,13Z,16Z,19Z))
Link: http://www.hmdb.ca/metabolites/HMDB54458
